Organism: Drosophila melanogaster
Source: FlyBase phenotype annotations (phenotypic class, or the anatomical structure affected)

Genes whose perturbation gives this phenotype (6):
- dpy (dumpy): dpy<olvR> PMID:12973360
- pio (piopio): pio<2R-16> PMID:12973360
- jing (jing): jing<3> (embryonic stage 15) PMID:21061018; jing<1> (embryonic stage 15) PMID:21061018
- sty (sprouty): sty<Δ5> PMID:9458049
- pnt (pointed): pnt<Δ88> (embryonic stage 15) PMID:21061018
- vvl (ventral veins lacking): vvl<dfr-E82> (embryonic stage 15) PMID:21061018

Phenotype: tracheal lateral trunk posterior branch primordium
Posteriorly directed ventral branch of the tracheal primordium that gives rise to the posterior portion of the lateral trunk in each tracheal metamere. It arises as the posterior side of a bifurcation at the ventral end of the tracheal primordium during stage 12. It fuses with posterior branch of the lateral trunk of the next segment to its posterior during stage 14 or 15.
Identifier: FBbt:00000244
Synonyms: LTp
Parent terms: is a tracheal branch primordium; is a primary segmental tracheal branch primordium; part of tracheal lateral trunk primordium
